GO term: acetyl-CoA carboxylase complex
Species: Arabidopsis thaliana
Database: Gene Ontology annotations
Description: A protein complex that catalyzes the first step in long-chain fatty acid biosynthesis. For example, in E. coli the complex is heterohexameric and composed of biotin carbonyl carrier protein, biotin carboxylase and the acetate CoA-transferase complex.
Identifier: GO:0009317
Synonyms: ACCase complex
Parent terms: is a catalytic complex; part of cytoplasm
Aspect: cellular component
Evidence codes: IBA biological aspect of ancestor; IEA electronic annotation

Genes annotated directly (4):
- accD (acetyl-CoA carboxylase beta subunit): part of, IEA
- BCCP2 (biotin carboxyl carrier protein 2): part of, IEA
- CAC1 (chloroplastic acetylcoenzyme A carboxylase 1): part of, IEA
- CAC3 (acetyl Co-enzyme a carboxylase carboxyltransferase alpha subunit): part of, IEA; IBA
